Curated Gene Ontology annotations of one organism
Evidence codes: ISS sequence or structural similarity

fructan beta-(2,1)-fructosidase activity (molecular function, GO:0033948)
- 1-FEH (Fructan 1-exohydrolase): enables, ISS

Organism: Triticum urartu
